semaphorin receptor binding
Canis lupus familiaris, Gene Ontology annotations

Binding to a semaphorin receptor.

Identifier: GO:0030215
Parent terms: is a signaling receptor binding
Aspect: molecular function
Evidence codes: IBA biological aspect of ancestor; IEA electronic annotation

Genes annotated directly: enables, IEA; IBA (15):
SEMA3D, SEMA6D, SEMA3B, SEMA3E, SEMA4B, SEMA7A, SEMA3F, SEMA3C, SEMA3G, SEMA4A, SEMA5A, SEMA5B, SEMA3A, SEMA4C, SEMA6B

Genes annotated directly: enables, IEA (7):
RIT2, SEMA4D, SEMA4F, SEMA4G, SEMA6A, SEMA6C, SH3BP1
